Cell type: Spinous cells, Skin
Species: Homo sapiens
Database: singleCellBase
Papers: A Single-Cell Transcriptomic Atlas of Human Skin Aging
Tissue: Skin

Markers, PMID 33238152 (1):
KRT10
